Set: mitochondrial electron transport, NADH to ubiquinone (GO:0006120)
Species: Danio rerio
Database: FishEnrichr library GO Biological Process 2018
Set type: genes annotated to a Gene Ontology biological process

Genes (9):
ndufa10, ndufa7, ndufaf1, ndufs6, ndufs8a, ndufs8b, ndufv1, ndufv2, prkn
